# transferase

Organism: Homo sapiens
Source: Harmonizome dataset GeneRIF Biological Term Annotations
Set type: biological term
Association: gene-biological term associations from literature-supported statements describing functions of genes
Measurement: association by literature curation

Genes (107):
AASDHPPT, ABO, ADH1C, ALG13, ALG14, APP, B4GALNT3, B4GALNT4, BMAL1, BTG1, CASP3, CHM, CHRNE, CLIC4, CLOCK, COMT, CPT1B, CPT2, CREBBP, CRP, CYP2D6, CYP51A1, DHFR, DNMT1, DPYD,
EP300, FDFT1, FNTA, FNTB, FOXO3, FSHB, GABPA, GADD45A, GALNT10, GALNT3, GALNT7, GALT, GCNT1, GGT1, GOT1, GPT, GSTA1, GSTA2, GSTA3, GSTA4, GSTM1, GSTM3, GSTO1, GSTP1, GSTT1,
GSTZ1, HCFC1, HIF1A, HIVEP2, HLA-A, HPRT1, KAT6B, LRAT, MBOAT4, MGMT, MGST1, MIR29A, MIR30B, MIR30D, MMP13, MMP9, MORF4L1, MTOR, NAT2, NEWENTRY, NMNAT1, NNMT, NR1H4, NUCLEOLIN, NUP62,
NUP88, OGT, OPRM1, OXCT1, PARP1, PARP6, PGGT1B, POLL, POLM, PRMT3, PRMT5, QPCT, RHEB, RHOA, SCN5A, SLC6A3, TERT, TH, TNFRSF10B, TNFSF10, TP53, TPMT, TSC22D4, TUT1, TYMS,
UGCG, UGT1A1, UGT8, UMPS, WFS1, YBX3, ZDHHC2
